Compound: dichlorvos
Species: Homo sapiens
Database: DSigDB
Evidence: PubChem bioassay activity

Targets (8):
- AR (androgen receptor): Ratio Potency (uM) 15.089 uM; Potency 15.089 uM
- CXCL8 (C-X-C motif chemokine ligand 8): Potency 21.1317 uM; Potency 66.8242 uM
- ESR1 (estrogen receptor 1): Potency 10.6822 uM; Ratio Potency (uM) 13.9742 uM
- GMNN (geminin DNA replication inhibitor): Potency 11.8856 uM; Potency 13.3359 uM
- NFE2L2 (NFE2 like bZIP transcription factor 2): Potency 30.6379 uM; Ratio Potency (uM) 36.7838 uM; Potency 37.578 uM; Potency 42.1632 uM
- NR1I2 (nuclear receptor subfamily 1 group I member 2): Potency 39.8107 uM
- PPARG (peroxisome proliferator activated receptor gamma)
- TDP1 (tyrosyl-DNA phosphodiesterase 1): Potency 11.8856 uM
